Organism: Homo sapiens
Source: Probes & Drugs

Targets (4):
- ADH1A (alcohol dehydrogenase 1A (class I), alpha polypeptide): biochemical pActivity 5.64
- ADH4 (alcohol dehydrogenase 4 (class II), pi polypeptide): biochemical pActivity 4.08
- ADH1C (alcohol dehydrogenase 1C (class I), gamma polypeptide): biochemical pActivity 5.28
- ADH1B (alcohol dehydrogenase 1B (class I), beta polypeptide): biochemical pActivity 5.47

Compound: CYCLOHEXYLFORMAMIDE
